# regulation of myotome development (GO:2000290)

Organism: Danio rerio
Source: FishEnrichr library GO Biological Process GeneRIF Predicted zscore
Set type: genes predicted for the term from their co-expression with genes already linked to it

Genes (96):
meox1 lama1 hoxb1a wnt3a her1 pax9 selenoh wnt5b pitx3 smo rax bmp2a myod1 greb1 musk quob ripply1 sec31a frem1b adgrg6 tfap2c kif7 cdx1a gar1 fras1
fbn3 crabp2b hspb1 alcamb fgf4 fgf8a fli1 fgf10a hes3 egfl6 foxi3a msgn1 selenon fgf3 and2 hoxc9a nog1 dpy30 gli1 pax4 crabp2a cyp26c1 cers2b itga8 col2a1b
efnb2b gli2b sox21a her8a prdm1a plod1a dld fbln1 mespaa cdx4 olig4 nom1 igf2bp1 and1 cdkn1ca wnt5a prdm5 sp9 pax3b dlx3b fgf24 hmcn2 serpinh1b fgfrl1b plod3
lef1 sp7 hoxd4a sulf1 nkx2.7 snai1b znfl1 frem3 foxc1a gata2a net1 lamb1a col1a1a gli2a ccndx col18a1a fzd7a prickle1a vap myf5 yap1
